H3-3B (Homo sapiens): relations recorded in curated interaction databases (part 1 of 2)

H3-3B interacts with AAR2 (BioGRID) [PMID 28515276]; ABRAXAS1 (BioGRID) [PMID 36089195]; ACTG1 (BioGRID) [PMID 23160995]; ACTL6A (BioGRID) [PMID 36089195]; ADNP (BioGRID) [PMID 36089195]; ADNP2 (BioGRID) [PMID 36089195]; AFF4 (BioGRID) [PMID 36089195]; AHCTF1 (BioGRID) [PMID 36089195]; AMELX (BIND) [PMID 15669143]; ANAPC7 (BioGRID) [PMID 36089195]; ANLN (BioGRID) [PMID 36089195]; AP4M1 (IntAct/BioGRID) [PMID 26496610]; AR (BIND/BioGRID) [PMID 15669143, 32814769]; ARHGAP11A (BioGRID) [PMID 36089195]; ARHGAP4 (BIND) [PMID 15669143]; ARHGEF5 (BioGRID) [PMID 36089195]; ARID2 (BioGRID) [PMID 36089195]; ARID3A (BioGRID) [PMID 36089195]; ARID3B (BioGRID) [PMID 36089195]; ARID4B (BioGRID) [PMID 36089195]; ARRB1 (IntAct/BioGRID) [PMID 17620599]; ASB16 (BioGRID) [PMID 24337577]; ASB2 (BioGRID) [PMID 24337577]; ASB9 (BioGRID) [PMID 24337577]; ASF1A (BIND/IntAct/DIP/BioGRID/HPRD) [PMID 14718166, 15664198, 18971269, 20504901, 23075851, 23828041 and 5 more].
H3-3B interacts with ASF1B (BIND/IntAct/DIP/BioGRID/HPRD) [PMID 14718166, 15664198, 20504901, 20651253, 23075851, 24209620 and 4 more]; ASH1L (BioGRID) [PMID 17403666]; ASH2L (IntAct) [PMID 19556245]; ASXL2 (BioGRID) [PMID 36089195]; ATAD2 (BioGRID) [PMID 36089195]; ATAD2B (BioGRID) [PMID 36089195]; ATAD5 (BioGRID) [PMID 36089195]; ATF1 (BioGRID) [PMID 25192599]; ATP6AP1 (BIND) [PMID 15669143]; ATRX (IntAct/BioGRID) [PMID 20110566, 20211137, 20504901, 20651253, 24530302, 24981860 and 4 more]; AURKB (BioGRID) [PMID 36089195]; BARD1 (BioGRID) [PMID 36089195]; BAZ1A (BioGRID) [PMID 36089195]; BAZ1B (BioGRID) [PMID 36089195]; BAZ2A (BioGRID) [PMID 36089195]; BBC3 (BioGRID) [PMID 27626385]; BBX (BioGRID) [PMID 36089195]; BCCIP (BioGRID) [PMID 36089195]; BCL7C (BioGRID) [PMID 36089195]; BCOR (BioGRID) [PMID 36089195]; BCORL1 (BioGRID) [PMID 36089195]; BIRC3 (BioGRID) [PMID 30948266]; BIRC5 (BioGRID) [PMID 36089195]; BIVM-ERCC5 (BioGRID) [PMID 36089195]; BLM (BioGRID) [PMID 36089195].
H3-3B interacts with BMP15 (BIND) [PMID 15669143]; BOD1L1 (BioGRID) [PMID 36089195]; BPIFB4 (BIND) [PMID 15616580]; BPTF (IntAct/BioGRID/HPRD) [PMID 16728976, 16728978, 20953165, 21596426, 36089195]; BRCA1 (BioGRID) [PMID 36089195]; BRCC3 (BIND) [PMID 15669143]; BRD1 (BioGRID) [PMID 21880731, 27142060, 36089195]; BRD2 (BioGRID) [PMID 36089195]; BRD3 (BioGRID) [PMID 30554943, 36089195]; BRD4 (BioGRID) [PMID 27626385, 32416067, 36089195]; BRD7 (BioGRID) [PMID 27626385, 36089195]; BRD9 (BioGRID) [PMID 36089195]; BRIP1 (BioGRID) [PMID 36089195]; BRPF1 (BioGRID) [PMID 36089195]; BRWD1 (BioGRID) [PMID 36089195]; BRWD3 (BioGRID) [PMID 31753913]; BTAF1 (BioGRID) [PMID 36089195]; BTF3 (BioGRID) [PMID 33644029]; BUD31 (BioGRID) [PMID 36089195]; C1orf131 (BioGRID) [PMID 36089195]; C20orf141 (BIND) [PMID 15616580]; C5orf24 (BioGRID) [PMID 36089195]; C7orf50 (BioGRID) [PMID 36089195]; C9orf78 (BioGRID) [PMID 36089195]; CABIN1 (BioGRID) [PMID 21047901, 22195966, 27217568, 33961781, 36089195].
H3-3B interacts with CACNA2D1 (IntAct) [PMID 30021884]; CACNB3 (BIND) [PMID 15616580]; CACTIN (BioGRID) [PMID 36089195]; CAMK2A (IntAct/BioGRID) [PMID 31980649]; CAMKK1 (IntAct/BioGRID) [PMID 26496610]; CARM1 (BioGRID/HPRD) [PMID 11751582, 17403666]; CASZ1 (BioGRID) [PMID 36089195]; CBX1 (IntAct/BioGRID/HPRD) [PMID 17158748, 17403666, 27705803, 36089195]; CBX2 (IntAct/DIP/BioGRID) [PMID 18927235, 32395866, 36089195]; CBX3 (IntAct/BioGRID) [PMID 17403666, 22684280, 27705803, 36089195]; CBX4 (IntAct/DIP/BioGRID) [PMID 18927235, 26496610, 36089195]; CBX5 (IntAct/BioGRID/HPRD) [PMID 17158748, 17403666, 19834512, 24981860, 33961781, 36089195]; CBX6 (IntAct/DIP/BioGRID) [PMID 18927235]; CBX7 (IntAct/DIP/BioGRID) [PMID 18927235]; CBX8 (IntAct/DIP/BioGRID) [PMID 18927235, 36089195]; CCDC71 (BioGRID) [PMID 17403666, 34780483]; CCDC71L (BioGRID) [PMID 36089195]; CCNA2 (BIND) [PMID 15616580]; CCND2 (BIND) [PMID 15616580]; CCNF (BioGRID) [PMID 33729478]; CCNL1 (BioGRID) [PMID 36089195]; CCNT1 (BioGRID) [PMID 36089195]; CCR1 (BioGRID) [PMID 33961781]; CD81 (BioGRID) [PMID 23463506]; CDC27 (BioGRID) [PMID 36089195].
H3-3B interacts with CDCA2 (BioGRID) [PMID 36089195]; CDCA3 (BIND) [PMID 15616580]; CDCA5 (IntAct/BioGRID) [PMID 26496610]; CDCA8 (BioGRID) [PMID 36089195]; CDH1 (BIND) [PMID 15311210]; CDK11B (BioGRID) [PMID 36089195]; CDK4 (BIND) [PMID 15616580]; CDKN1A (BioGRID) [PMID 27626385]; CDKN1B (BIND) [PMID 15616580]; CDYL (BioGRID) [PMID 36089195]; CEBPB (BIND) [PMID 15616580]; CENPA (BioGRID) [PMID 15009096, 24530302]; CENPC (BioGRID) [PMID 36089195]; CENPE (BIND) [PMID 15616580]; CENPT (BioGRID) [PMID 36089195]; CENPV (BioGRID) [PMID 36089195]; CEP250 (BIND) [PMID 15616580]; CFDP1 (BioGRID) [PMID 36089195]; CHAF1A (IntAct/DIP/BioGRID) [PMID 23075851, 33961781, 36089195]; CHAF1B (IntAct/BioGRID) [PMID 27705803, 33961781, 36089195]; CHAMP1 (BioGRID) [PMID 36089195]; CHD1 (BioGRID/HPRD) [PMID 16728976, 36089195]; CHD1L (IntAct/DIP/BioGRID) [PMID 19666485, 36089195]; CHD2 (BioGRID) [PMID 36089195]; CHD3 (BioGRID) [PMID 36089195].
H3-3B interacts with CHD4 (IntAct/BioGRID) [PMID 17403666, 18485871, 35831314, 36089195]; CHD7 (BioGRID) [PMID 36089195]; CHD8 (BioGRID) [PMID 36089195]; CHD9 (BioGRID) [PMID 36089195]; CIC (BioGRID) [PMID 36089195]; CITED1 (BIND) [PMID 15669143]; CKAP5 (IntAct/BioGRID) [PMID 26496610]; CMAS (BioGRID) [PMID 36089195]; COPS2 (BioGRID) [PMID 35831314]; COPS5 (BioGRID) [PMID 35831314]; CORO1C (BioGRID) [PMID 22863883]; CPNE1 (BIND) [PMID 15616580]; CREBBP (BIND/HPRD) [PMID 15616580]; CSNK2A1 (BIND/BioGRID) [PMID 15616580, 36089195]; CSNK2A2 (BioGRID) [PMID 36089195]; CSNK2B (BioGRID) [PMID 36089195]; CTAG1B (BIND) [PMID 15669143]; CTBP1 (IntAct) [PMID 31041561]; CTDSPL2 (BioGRID) [PMID 36089195]; CTHRC1 (BioGRID) [PMID 36089195]; CUL3 (BioGRID) [PMID 35563538]; CUL4A (IntAct) [PMID 17041588]; CUX1 (BioGRID) [PMID 36089195]; CWC27 (BioGRID) [PMID 36089195]; CXCL10 (BIND) [PMID 15616580].
H3-3B interacts with CXCL8 (BIND) [PMID 15616580]; CYP24A1 (BIND) [PMID 15616580]; DAXX (IntAct/DIP/BioGRID) [PMID 20211137, 20504901, 20651253, 21047901, 23075851, 23142979 and 13 more]; DCAF1 (BioGRID) [PMID 27626385]; DCN (BIND) [PMID 15616580]; DCUN1D5 (BioGRID) [PMID 36089195]; DDB1 (IntAct/BioGRID) [PMID 17041588, 36089195]; DDX10 (BioGRID) [PMID 36089195]; DDX11 (BIND) [PMID 15616580]; DDX21 (HPRD) [PMID 17158748]; DDX23 (BioGRID) [PMID 34079125]; DDX3X (BIND) [PMID 15669143]; DDX41 (BioGRID) [PMID 36089195]; DDX55 (BioGRID) [PMID 36089195]; DEAF1 (BioGRID) [PMID 36089195]; DEK (BioGRID/HPRD) [PMID 17158748, 36089195]; DHCR7 (BioGRID) [PMID 36089195]; DHRS12 (BioGRID) [PMID 17403666]; DHX16 (BioGRID) [PMID 36089195]; DHX37 (BioGRID) [PMID 36089195]; DHX8 (BioGRID) [PMID 36089195]; DIDO1 (BioGRID) [PMID 36089195]; DKC1 (BIND) [PMID 15669143]; DLX6 (BioGRID) [PMID 36089195]; DMAP1 (BioGRID) [PMID 36089195].
H3-3B interacts with DNAJA1 (BioGRID) [PMID 35831314]; DNAJC11 (IntAct/BioGRID) [PMID 26496610]; DNAJC9 (BioGRID) [PMID 33961781, 36089195]; DNASE1L1 (BIND) [PMID 15669143]; DNMT1 (BioGRID) [PMID 36089195]; DNMT3A (IntAct/BioGRID) [PMID 19834512, 36089195]; DNMT3L (IntAct) [PMID 19834512]; DNTTIP1 (BioGRID) [PMID 36089195]; DNTTIP2 (BioGRID) [PMID 36089195]; DOT1L (BioGRID) [PMID 36089195]; DPF3 (BioGRID) [PMID 27402533]; DPY30 (IntAct/BioGRID) [PMID 19556245, 36089195]; DYNC2I1 (IntAct/BioGRID) [PMID 27173435]; DYNC2I2 (IntAct/BioGRID) [PMID 27173435]; E2F3 (BioGRID) [PMID 36089195]; EED (BioGRID) [PMID 36089195]; EEF1A2 (BioGRID) [PMID 33961781]; EHMT1 (BioGRID) [PMID 17403666, 33961781, 36089195]; EHMT2 (IntAct/BioGRID/HPRD) [PMID 16189514, 17403666, 33961781, 36089195]; EIF5 (BioGRID) [PMID 35831314]; EIF6 (BIND) [PMID 15616580]; ELF1 (BioGRID) [PMID 36089195]; ELF2 (BioGRID) [PMID 36089195]; ELK1 (BIND) [PMID 15669143]; ELK4 (IntAct/BioGRID) [PMID 31980649].
H3-3B interacts with ELOA (BioGRID) [PMID 36089195]; EMD (BIND/BioGRID) [PMID 15669143, 34079125]; EML4 (BioGRID) [PMID 35831314]; EMSY (BioGRID) [PMID 36089195]; ENO2 (BIND) [PMID 15616580]; EP300 (BIND/BioGRID) [PMID 15834423, 27626385, 28300060]; ERBB2 (BIND) [PMID 15311210]; ERC1 (BIND) [PMID 15616580]; ERCC6 (BioGRID) [PMID 36089195]; ERGIC3 (BIND) [PMID 15616580]; ERICH1 (BioGRID) [PMID 36089195]; ESR1 (BioGRID) [PMID 20348541]; ESS2 (BioGRID) [PMID 36089195]; EXOSC2 (BioGRID) [PMID 36089195]; EXOSC6 (BioGRID) [PMID 36089195]; EXOSC8 (BioGRID) [PMID 36089195]; EYA3 (BioGRID) [PMID 36089195]; EZH2 (IntAct/BioGRID) [PMID 24183680, 27705803, 36089195]; EZR (BioGRID) [PMID 34079125]; FAM3A (BIND) [PMID 15669143]; FAM50A (BioGRID) [PMID 36089195]; FANCD2 (BioGRID) [PMID 31180492]; FANCI (BioGRID) [PMID 36089195]; FBL (BioGRID) [PMID 17403666]; FBLIM1 (BioGRID) [PMID 33961781].
H3-3B interacts with FBXO38 (BioGRID) [PMID 36089195]; FBXO7 (BioGRID) [PMID 27503909]; FBXO8 (BIND) [PMID 15616580]; FEN1 (BioGRID) [PMID 36089195]; FGF2 (BIND/BioGRID) [PMID 15616580, 22539306]; FGFR1 (BioGRID) [PMID 22539306]; FH (IntAct/DIP/BioGRID) [PMID 26237645]; FHIP1B (IntAct) [PMID 34882091]; FLI1 (BioGRID) [PMID 36089195]; FLNA (BIND) [PMID 15669143]; FNBP1 (BioGRID) [PMID 35831314]; FOLR1 (BioGRID) [PMID 34185411]; FOXC1 (BioGRID) [PMID 36089195]; FOXJ3 (BioGRID) [PMID 36089195]; FOXK1 (BioGRID) [PMID 36089195]; FOXK2 (BioGRID) [PMID 36089195]; FRG1 (BioGRID) [PMID 36089195]; FUS (BioGRID) [PMID 25192599]; G6PD (BIND) [PMID 15669143]; GABPA (BioGRID) [PMID 36089195]; GAPDH (BIND) [PMID 15616580]; GATA4 (BioGRID) [PMID 36089195]; GATAD1 (BioGRID) [PMID 36089195]; GATAD2A (BioGRID) [PMID 36089195]; GATAD2B (BioGRID) [PMID 36089195].
H3-3B interacts with GCG (BioGRID) [PMID 30713523]; GDI1 (BIND) [PMID 15669143]; GINS3 (BioGRID) [PMID 33961781]; GINS4 (BioGRID) [PMID 33961781]; GJB1 (BIND) [PMID 15616580]; GLYR1 (BioGRID) [PMID 36089195]; GNL2 (BioGRID) [PMID 36089195]; GNL3 (BioGRID) [PMID 36089195]; GPATCH11 (BioGRID) [PMID 36089195]; GPATCH8 (BioGRID) [PMID 36089195]; GPKOW (BioGRID) [PMID 36089195]; GPS1 (BioGRID) [PMID 35831314]; GRIA3 (BIND) [PMID 15669143]; GSG1 (BIND) [PMID 15616580]; GSK3B (IntAct/BioGRID) [PMID 30824926]; GTF2E1 (BioGRID) [PMID 36089195]; GTF2F2 (BioGRID) [PMID 36089195]; GTF2I (BioGRID) [PMID 36089195]; GTF3C1 (BioGRID) [PMID 36089195]; GTF3C2 (BioGRID) [PMID 36089195]; GTF3C3 (BioGRID) [PMID 36089195]; GTF3C4 (BioGRID) [PMID 36089195]; GTF3C5 (BioGRID) [PMID 36089195]; H1-1 (HPRD) [PMID 17158748]; H1-2 (HPRD) [PMID 17158748].
H3-3B interacts with H1-5 (BioGRID) [PMID 17403666]; H1-6 (BioGRID) [PMID 33961781]; H2AC11 (BioGRID) [PMID 33961781]; H2AC12 (DIP) [PMID 26237645]; H2AC13 (BioGRID) [PMID 33961781]; H2AC15 (BioGRID) [PMID 33961781]; H2AC16 (BioGRID) [PMID 33961781]; H2AC17 (BioGRID) [PMID 33961781]; H2AC18 (DIP) [PMID 19666485]; H2AC19 (DIP) [PMID 19666485]; H2AC21 (BioGRID) [PMID 33961781]; H2AC25 (DIP) [PMID 19666485]; H2AC4 (IntAct/BioGRID) [PMID 27248496, 30021884, 30287617, 30733384]; H2AC8 (IntAct/BioGRID) [PMID 27248496, 30021884, 30287617, 30733384]; H2AX (DIP/BioGRID/HPRD) [PMID 17158748, 19666485, 24981860, 29937341]; H2AZ1 (DIP) [PMID 19666485, 26237645]; H2BC10 (DIP/HPRD) [PMID 17158748, 26237645]; H2BC11 (IntAct/BioGRID) [PMID 24981860, 30287617, 30733384]; H2BC12 (DIP) [PMID 19666485]; H2BC21 (BioGRID) [PMID 17403666, 34786730]; H2BC3 (DIP/BioGRID) [PMID 19666485, 26237645, 27248496]; H2BC4 (DIP/HPRD) [PMID 17158748, 26237645]; H2BC6 (DIP/HPRD) [PMID 17158748, 26237645]; H2BC7 (DIP/HPRD) [PMID 17158748, 26237645]; H2BC8 (DIP/HPRD) [PMID 17158748, 26237645].
H3-3B interacts with H3-7 (BioGRID) [PMID 33961781]; H3C1 (BioGRID) [PMID 29568061]; H3C10 (BioGRID) [PMID 29568061]; H3C11 (BioGRID) [PMID 29568061]; H3C12 (BioGRID) [PMID 29568061]; H3C13 (IntAct/BioGRID) [PMID 24981860, 30021884, 35831314]; H3C14 (IntAct/BioGRID) [PMID 24981860, 30021884, 35831314]; H3C15 (IntAct/BioGRID) [PMID 24981860, 30021884, 35831314]; H3C2 (BioGRID) [PMID 29568061]; H3C3 (BioGRID) [PMID 29568061]; H3C4 (BioGRID) [PMID 29568061]; H3C6 (BioGRID) [PMID 29568061]; H3C7 (BioGRID) [PMID 29568061]; H3C8 (BioGRID) [PMID 29568061]; H4C1 (IntAct/DIP/BioGRID) [PMID 14718166, 21596426, 21724829, 23075851, 23142979, 24183680 and 8 more]; H4C11 (IntAct/DIP/BioGRID) [PMID 14718166, 21596426, 21724829, 23075851, 23142979, 24183680 and 8 more]; H4C12 (IntAct/DIP/BioGRID) [PMID 14718166, 21596426, 21724829, 23075851, 23142979, 24183680 and 8 more]; H4C13 (IntAct/DIP/BioGRID) [PMID 14718166, 21596426, 21724829, 23075851, 23142979, 24183680 and 8 more]; H4C14 (IntAct/DIP/BioGRID) [PMID 14718166, 21596426, 21724829, 23075851, 23142979, 24183680 and 8 more]; H4C15 (IntAct/DIP/BioGRID) [PMID 14718166, 21596426, 21724829, 23075851, 23142979, 24183680 and 8 more]; H4C16 (IntAct/DIP/BioGRID) [PMID 14718166, 21596426, 21724829, 23075851, 23142979, 24183680 and 8 more]; H4C2 (IntAct/DIP/BioGRID) [PMID 14718166, 21596426, 21724829, 23075851, 23142979, 24183680 and 8 more]; H4C3 (IntAct/DIP/BioGRID) [PMID 14718166, 21596426, 21724829, 23075851, 23142979, 24183680 and 8 more]; H4C4 (IntAct/DIP/BioGRID) [PMID 14718166, 21596426, 21724829, 23075851, 23142979, 24183680 and 8 more]; H4C5 (IntAct/DIP/BioGRID) [PMID 14718166, 21596426, 21724829, 23075851, 23142979, 24183680 and 8 more].
H3-3B interacts with H4C6 (IntAct/DIP/BioGRID) [PMID 14718166, 21596426, 21724829, 23075851, 23142979, 24183680 and 8 more]; H4C8 (IntAct/DIP/BioGRID) [PMID 14718166, 21596426, 21724829, 23075851, 23142979, 24183680 and 8 more]; H4C9 (IntAct/DIP/BioGRID) [PMID 14718166, 21596426, 21724829, 23075851, 23142979, 24183680 and 8 more]; HADHB (BioGRID) [PMID 35831314]; HAT1 (BioGRID) [PMID 14718166, 20504901, 24981860, 35831314]; HCFC1 (BioGRID) [PMID 36089195]; HDAC1 (IntAct/BioGRID/HPRD) [PMID 17158748, 18485871, 26496610, 35831314, 36089195]; HDAC2 (IntAct/BioGRID) [PMID 18485871, 36089195]; HDAC3 (HPRD) [PMID 16917504]; HDAC5 (BioGRID) [PMID 17403666]; HDAC7 (BIND) [PMID 15616580]; HDAC9 (BioGRID) [PMID 17403666]; HDGF (BioGRID) [PMID 36089195]; HDGFL2 (BioGRID) [PMID 36089195]; HDGFL3 (BioGRID) [PMID 36089195]; HELLS (BioGRID) [PMID 36089195]; HERC2 (BioGRID) [PMID 29511261, 36089195]; HIRA (IntAct/BioGRID/HPRD) [PMID 9731536, 14718166, 19410545, 20211137, 21047901, 22195966 and 4 more]; HIRIP3 (BioGRID) [PMID 36089195]; HIVEP1 (BioGRID) [PMID 36089195]; HLTF (BioGRID) [PMID 36089195]; HMG20A (BioGRID) [PMID 36089195]; HMGB1 (IntAct/BioGRID) [PMID 17403666, 29721183]; HMGB2 (IntAct/BioGRID) [PMID 29721183]; HMGB3 (BIND/BioGRID) [PMID 15669143, 36089195].
H3-3B interacts with HMGN5 (BioGRID) [PMID 36089195]; HMGXB4 (BioGRID) [PMID 36089195]; HNRNPA1 (BioGRID) [PMID 25324306]; HNRNPC (BioGRID) [PMID 35831314]; HNRNPK (BioGRID) [PMID 17403666]; HOMEZ (BioGRID) [PMID 36089195]; HOXA10 (BioGRID) [PMID 36089195]; HOXB9 (BioGRID) [PMID 36089195]; HOXC10 (BIND) [PMID 15616580]; HOXC8 (BIND) [PMID 15616580]; HOXD13 (BioGRID) [PMID 36089195]; HP1BP3 (BioGRID) [PMID 36089195]; HPF1 (BioGRID) [PMID 28190768]; HSPA6 (HPRD) [PMID 17158748]; ICAM1 (BioGRID) [PMID 23463506]; IDH3B (BIND) [PMID 15616580]; IGFBP6 (BIND) [PMID 15616580]; IGSF8 (BioGRID) [PMID 23463506]; IKBKG (BIND) [PMID 15669143]; ILKAP (BioGRID) [PMID 36089195]; INCENP (BioGRID) [PMID 36089195]; ING2 (IntAct) [PMID 20953165]; ING4 (IntAct) [PMID 20953165]; ING5 (BioGRID) [PMID 36089195]; INO80 (BioGRID) [PMID 36089195].
H3-3B interacts with INTS1 (BioGRID) [PMID 36089195]; INTS12 (BioGRID) [PMID 36089195]; IPO4 (BioGRID) [PMID 14718166, 33961781, 35831314]; IPO5 (BioGRID) [PMID 36089195]; IPO8 (BIND) [PMID 15616580]; IRAK1 (BIND) [PMID 15669143]; ITGA4 (BioGRID) [PMID 22623428]; IWS1 (BioGRID) [PMID 33961781, 36089195]; JMJD1C (BioGRID) [PMID 36089195]; JPH2 (BIND) [PMID 15616580]; KAT2A (BioGRID) [PMID 28300060]; KAT2B (BIND/BioGRID/HPRD) [PMID 15616580, 20651253, 28300060]; KAT5 (BioGRID/HPRD) [PMID 10096020, 10966108]; KAT6A (BioGRID) [PMID 36089195]; KAT7 (BioGRID) [PMID 36089195]; KAT8 (BioGRID) [PMID 36089195]; KDELR1 (BioGRID) [PMID 36089195]; KDM1A (BIND/BioGRID) [PMID 16079795, 36089195]; KDM1B (BioGRID) [PMID 36089195]; KDM2A (BioGRID) [PMID 36089195]; KDM2B (BioGRID) [PMID 36089195]; KDM3A (BioGRID) [PMID 36089195]; KDM3B (BioGRID) [PMID 36089195]; KDM4A (BioGRID) [PMID 21931800, 36089195]; KDM4B (BioGRID) [PMID 36089195].
H3-3B interacts with KDM4C (BioGRID) [PMID 17403666]; KDM5A (BioGRID) [PMID 36089195]; KIAA1143 (BioGRID) [PMID 36089195]; KIF11 (IntAct/BioGRID) [PMID 26496610]; KIF18B (BioGRID) [PMID 36089195]; KIF20B (BioGRID) [PMID 36089195]; KIF22 (BioGRID) [PMID 36089195]; KIF23 (BioGRID) [PMID 36089195]; KIF3A (IntAct/BioGRID) [PMID 28514442, 33961781]; KIF4A (BioGRID) [PMID 36089195]; KIFC1 (BioGRID) [PMID 36089195]; KMT2A (IntAct/BioGRID) [PMID 17166833, 19556245, 36089195]; KMT2B (BioGRID) [PMID 36089195]; KMT2C (BioGRID) [PMID 17403666]; KMT5A (BioGRID) [PMID 36089195]; KNOP1 (BioGRID) [PMID 36089195]; KPNA1 (BioGRID) [PMID 36089195]; KPNA3 (BioGRID) [PMID 35831314]; KPNA4 (BioGRID) [PMID 20504901]; KPNA5 (IntAct) [PMID 22810585]; KRT17 (BioGRID) [PMID 29859926]; KRT6B (BIND) [PMID 15616580]; KRT8 (BIND) [PMID 15616580]; L3MBTL2 (BioGRID) [PMID 36089195]; LACC1 (IntAct/BioGRID) [PMID 26186194, 28514442, 33961781].
H3-3B interacts with LAS1L (BIND) [PMID 15669143]; LCORL (BioGRID) [PMID 36089195]; LIG3 (BioGRID) [PMID 36089195]; LILRA3 (HPRD) [PMID 17158748]; LIN28A (IntAct) [PMID 34816099]; LIN54 (BioGRID) [PMID 36089195]; LIN9 (BioGRID) [PMID 36089195]; LOXL2 (BioGRID) [PMID 31409639]; LRBA (BIND) [PMID 15616580]; LRIF1 (BioGRID) [PMID 36089195]; LRPPRC (BioGRID) [PMID 35831314]; LRRC41 (BioGRID) [PMID 36089195]; LRRFIP1 (BioGRID) [PMID 35831314]; LRRK2 (IntAct/BioGRID) [PMID 20876399, 31046837]; LRWD1 (BioGRID) [PMID 36089195]; LYAR (BioGRID) [PMID 36089195]; MACROH2A1 (BioGRID/HPRD) [PMID 17158748, 23319141, 24981860, 33961781]; MACROH2A2 (BioGRID) [PMID 33961781]; MAGEA12 (BIND) [PMID 15669143]; MAGEC2 (BIND) [PMID 15669143]; MAPK9 (HPRD) [PMID 11278789]; MAPT (IntAct) [PMID 26269332, 35063084]; MARS1 (BIND) [PMID 15616580]; MASTL (BioGRID) [PMID 36089195]; MAX (BioGRID) [PMID 36089195].